AP3D1 (Homo sapiens): relations recorded in MSigDB transcription factor motif sets

AP3D1 has its expression controlled by MAZ; MYC; REPIN1; RORA; SP1; SREBF1; YY1.